Organism: Mus musculus (genes given as human orthologs)
Source: Harmonizome dataset MPO Gene-Phenotype Associations
Set type: phenotype
Association: gene-phenotype associations from phenotyping studies of knockout mice
Measurement: association by various assays depending on phenotype

Genes (11):
- TSC1 (TSC complex subunit 1)
- SLC27A5 (solute carrier family 27 member 5)
- SLC2A4 (solute carrier family 2 member 4)
- FGF21 (fibroblast growth factor 21)
- MGLL (monoglyceride lipase)
- PCK1 (phosphoenolpyruvate carboxykinase 1)
- AGRP (agouti related neuropeptide)
- BCAT2 (branched chain amino acid transaminase 2)
- HADH (hydroxyacyl-CoA dehydrogenase)
- CIDEC (cell death inducing DFFA like effector c)
- ACOT13 (acyl-CoA thioesterase 13)

Gene list: decreased circulating ketone body level
less than the normal amount of acetoacetate, 3-hydroxybutyrate (beta-hydroxybutyrate) and/or acteone in the blood, which are produced by fatty acid and carbohydrate metabolism and seen in conditions such as starvation and diabetes mellitus (Mammalian Phenotype Ontology, MP_0003458)
Link: http://www.informatics.jax.org/searches/Phat.cgi?id=MP:0003458
